# SREBP1

Organism: Homo sapiens
Source: Harmonizome dataset MotifMap Predicted Transcription Factor Targets
Set type: transcription factor
Association: target gene-transcription factor associations predicted using known transcription factor binding site motifs
Measurement: association by computational motif search

sterol regulatory element binding transcription factor 1. This gene encodes a transcription factor that binds to the sterol regulatory element-1 (SRE1), which is a decamer flanking the low density lipoprotein receptor gene and some genes involved in sterol biosynthesis. The protein is synthesized as a precursor that is attached to the nuclear membrane and endoplasmic reticulum. Following cleavage, the mature protein translocates to the nucleus and activates transcription by binding to the SRE1. Sterols inhibit the cleavage of the precursor, and the mature nuclear form is rapidly catabolized, thereby reducing transcription. The protein is a member of the basic helix-loop-helix-leucine zipper (bHLH-Zip) transcription factor family. This gene is located within the Smith-Magenis syndrome region on chromosome 17. Two transcript variants encoding different isoforms have been found for this gene. [provided by RefSeq, Jul 2008] (NCBI Entrez Gene Database, 6720)

Genes (1):
- JARID2 (jumonji and AT-rich interaction domain containing 2)
